GO term: cellular response to erythropoietin
Species: Bos taurus
Database: Gene Ontology annotations
Description: Any process that results in a change in state or activity of a cell (in terms of movement, secretion, enzyme production, gene expression, etc.) as a result of an erythropoietin stimulus.
Identifier: GO:0036018
Parent terms: is a response to erythropoietin; is a cellular response to cytokine stimulus
Child terms with annotated genes: erythropoietin-mediated signaling pathway (6)
Aspect: biological process
Evidence codes: IEA electronic annotation

Genes annotated directly (1):
- RHEX (regulator of hemoglobinization and erythroid cell expansion): involved in, IEA

Further genes annotated to more specific terms (5):
EPO EPOR JAK2 KIT STAT5B
